Organism: Mus musculus
Source: miEAA, miRWalk GO mature

microRNAs (38):
- mmu-miR-20a-5p
- mmu-miR-212-3p
- mmu-miR-15a-5p
- mmu-miR-223-3p
- mmu-miR-324-3p
- mmu-miR-541-5p
- mmu-miR-214-3p
- mmu-miR-18a-5p
- mmu-miR-181a-5p
- mmu-mir-132
- mmu-miR-190a-5p
- mmu-miR-451a
- mmu-miR-26a-5p
- mmu-miR-425-5p
- mmu-miR-136-5p
- mmu-miR-297a-5p
- mmu-miR-362-5p
- mmu-miR-17-5p
- mmu-miR-155-5p
- mmu-miR-205-5p
- mmu-miR-449a-5p
- mmu-miR-19b-3p
- mmu-miR-217-5p
- mmu-miR-486a-5p
- mmu-miR-758-3p
- mmu-miR-340-5p
- mmu-miR-132-3p
- mmu-miR-34b-5p
- mmu-miR-9-5p
- mmu-miR-124-3p
- mmu-miR-24-3p
- mmu-let-7b-5p
- mmu-miR-30e-5p
- mmu-miR-7b-5p
- mmu-miR-21a-5p
- mmu-miR-149-5p
- mmu-miR-301b-3p
- mmu-miR-216a-5p

microRNA set: GO0045211 postsynaptic membrane
